Organism: Homo sapiens
Source: Enrichr library ProteomicsDB 2020
Set type: proteins with high abundance in a cell line or tissue by mass spectrometry
Resource: https://www.proteomicsdb.org/

Genes (419):
ABCB6, ABCC1, ABCC3, ABHD12, ACAA1, ACAD9, ACADVL, ACAT1, ACOT2, ACOT9, ACSL4, ADAT1, ADPGK, AHDC1, AHNAK, AHNAK2, AK2, ALCAM, ALDH1A2, ALDH3B1, ALG11, ANKFY1, ANO6, ANXA2, APMAP,
APOH, APOL2, ARHGAP39, ARHGEF6, ATL3, ATP10D, ATP12A, ATP13A3, ATP1B1, ATP2A2, ATP5F1A, ATP5F1B, AXL, B4GALT7, BARD1, BCOR, BSG, C5orf15, CALU, CANX, CASZ1, CBFA2T2, CCDC47, CD151, CD3D,
CD44, CD63, CDH2, CENPQ, CHD6, CKAP4, CLIP1, CLPP, CLPTM1, CLPTM1L, COL12A1, COL18A1, COL1A1, COL4A1, COL5A1, COL7A1, COXFA4L3, CPA4, CPAP, CPD, CRIM1, CRTAP, CS, CSPP1, CTSA,
CTSD, CTTN, CYB5R1, CYB5R3, CYCS, DAGLB, DDHD1, DDOST, DERL2, DHCR7, DHRS3, DHRS7, DHRSX, DHX29, DPY19L1, DYSF, ECI2, EEA1, EFEMP1, EGFR, EI24, ELOVL1, ELOVL5, EMC9, EMP3,
ENO3, EPC1, EPHX1, ERAP2, ERGIC1, ERGIC3, ERP44, ESYT1, ESYT2, ETFA, EVI5, F3, FAAH2, FAAP100, FADS3, FBXL20, FBXO11, FBXO22, FCER1G, FDXR, FKBP11, FKBP9, FLNB, FNDC3B, FTL,
FXN, FYCO1, GAA, GALNT10, GANAB, GAS6, GBE1, GFM2, GGCX, GLB1, GLS, GNAS, GNS, GOLT1B, GPC6, GTF2H5, GTF2IRD1, GXYLT1, HACD3, HDLBP, HEXA, HEXB, HEXIM1, HIBADH, HSD17B12,
HSPA9, HSPD1, HTRA2, HYI, HYOU1, ICAM1, IDH3A, IDH3B, IFIT2, IFT172, IGF2R, IKBIP, IL6ST, INTS15, IQGAP1, ITGA1, ITGA3, ITGB1, ITGB8, IVD, KDELR2, KDM6A, KHSRP, KRT18, KRT19,
KRT7, KRT79, KRT8, KRT80, KTN1, LAMA1, LAMA4, LAMP1, LAMP2, LARP6, LATS1, LETMD1, LHFPL2, LIPA, LMAN2, LMF2, LMTK2, LNPEP, LONP1, LRP1, LRP10, LRPAP1, LRPPRC, LYST, M6PR,
MACF1, MAGOH, MAN2A1, MANSC1, MAP1B, MAPK15, MARCHF5, MAST2, MATN2, MBNL2, MBOAT7, ME3, MELTF, MGAT1, MGAT4B, MICAL2, MINPP1, MPDU1, MPZL1, MRC2, MSH5, MTG1, MTHFD1L, MYC, MYOF,
NCEH1, NCLN, NCSTN, NDEL1, NEFM, NEU1, NFATC3, NFS1, NHLRC3, NIN, NPC1, NPC2, NR2F2, NRP1, NSDHL, NSMCE2, NUB1, NUCB1, NUCB2, ORMDL2, P4HA1, P4HA2, P4HB, PARP16, PDE1C,
PDGFRB, PEX13, PEX16, PGRMC1, PGRMC2, PHF12, PHF21A, PHLPP1, PI4K2A, PIGK, PIGS, PLBD2, PLCD3, PLOD2, PLXDC2, PLXNA2, PLXNB2, PNPLA6, PNPT1, POFUT1, POLI, POR, PPIB, PPIC, PPIF,
PPME1, PRAF2, PRKDC, PRPS1, PSAP, PSENEN, PTGR1, PTPMT1, PTPN1, PTPRF, PTPRK, PTRH2, PVR, PXDN, RAB11A, RAB28, RAB32, RAB3B, RAB5C, RANBP6, RARS2, RCN1, RER1, REST, RETSAT,
RGL2, RPN1, RPN2, RRAS2, RTN4, RUFY2, SCAMP2, SCFD1, SCP2, SEC22B, SEC62, SENP6, SERINC1, SERPINE1, SERPINE2, SERPINH1, SGPL1, SHMT2, SIK2, SIL1, SLC16A2, SLC16A3, SLC25A22, SLC25A24, SLC25A3,
SLC25A32, SLC25A6, SLC30A6, SLC61A1, SLC7A1, SLC7A11, SMAD3, SMPD1, SNX14, SNX33, SOD2, SPATA20, SPPL2B, SPRYD7, SPTBN2, SPTLC1, SQSTM1, SREBF2, SS18L2, SSBP1, SSR1, STARD13, STX16, STX2, SUMF1,
SUOX, SUPT6H, SURF4, SYNC, TAB3, TAPBP, TAPT1, TBX3, TCHH, TDRD3, TIMM50, TKT, TM9SF3, TMBIM6, TMCO1, TMED10, TMEM132A, TMEM147, TMEM14C, TMEM165, TMEM223, TMEM245, TMEM259, TMEM40, TMEM43,
TMTC3, TMX3, TNRC18, TNRC6C, TOMM70, TOR1AIP2, TP53I3, TPBG, TPCN1, TPP1, TRAM1, TRAM2, TRERF1, TRIM14, TRIM59, TRMT2B, TSFM, TSPAN3, TSPAN4, TTC21B, TTC31, TUSC3, TXNRD1, TYSND1, UAP1,
UBXN4, UGCG, UGGT1, UPP1, USP33, USP40, UTS2, VAPA, VASN, VLDLR, VMA21, VMP1, VPS37B, YARS2, YIF1A, YIPF3, ZBTB2, ZFPL1, ZFYVE27

Set: Lung NCI-H226 BTO:0003008 P001566
